Singlet-6 iModulon
Pseudomonas aeruginosa PAO1, iModulonDB, dataset precise411

Category: Singlet
Method: independent component analysis of an RNA expression compendium
Expression variance explained: 0.07%

Member genes:
- PA1230: hypothetical protein [Function unknown]
